Organism: Homo sapiens
Source: Enrichr library Rare Diseases AutoRIF ARCHS4 Predictions
Set type: genes associated with a disease
Resource: https://amp.pharm.mssm.edu/geneshot/

Genes (200):
ENG, WBP2, PLEKHM2, PLEKHB1, GLS, BMP1, LAMP1, PLEKHO2, NACC2, THRA, PARVA, SLC23A2, FKBP9, IGFBP7, ITGAV, PAPSS2, BACE1, SCG5, VAT1, MYO1D, SLC12A4, CSF1R, MAOB, SPSB1, APLP2,
ANXA5, FPR3, RPS6KA2, ATP6AP2, MAN2B2, SH3PXD2B, SDF4, RAB5B, SLC39A7, EPHX1, TPP1, SNX9, RASSF4, TNS3, NDST1, TGOLN2, OLFML2B, LGI3, CLCN7, SORT1, SIRPA, MRAS, ARHGEF10L, GPX3, QPCT,
ACP5, ANKH, ACP2, ITGB5, FMN1, SASH1, SMPD1, BCL2L2, ZCCHC24, PLXNB3, LHFPL2, CD163, NPL, GRINA, ABR, KCTD12, CERCAM, C1R, ABHD12, TMEM127, GNS, TOM1, TM4SF4, TIMP2, CD81,
CTSL, PIP5K1C, CTSZ, KIAA0930, GRN, ARL8A, S100B, GCG, CD99L2, EPB41L3, ATRN, NPC2, MGAT1, EPAS1, MAN2B1, CDC50A, SLC38A4, TREM2, GAA, CD14, SH3PXD2A, HTRA1, FGF1, H6PD, PLD3,
CTIF, ALDH2, PXDC1, RRBP1, NDRG2, TLN1, DAAM2, MRC2, DNAJB2, MYO5A, NBL1, ATP6V1B2, LAMP2, MEGF8, CHGB, HEXA, NAGLU, PLOD3, SOX10, SCARB2, NIBAN2, TMEM59, CPE, GPRC5B, SLCO2B1,
SDC2, MAFB, PRNP, PLXND1, CTSB, PSAP, APOE, IL13RA1, LAMB2, C1S, HEXB, SELENON, PCSK2, CD99, ARHGAP31, TOLLIP, CD59, ASAH1, AQP1, CTSA, TTYH3, C1QC, NPTN, ARHGEF11, TSPAN4,
LRP1, GAS7, LRP10, MERTK, CPQ, NUCB1, ELL2, MLANA, ENPP2, MITF, CD63, ALCAM, GC, CYP27A1, GPNMB, CDC42BPB, DUSP3, GPR137B, PPARD, FCGRT, KCNMA1, NFE2L1, DAB2, COL16A1, PTTG1IP,
TPCN1, HGSNAT, TMEM176B, RETREG2, MXRA7, CD68, CYFIP1, CTSD, CSRP1, TMBIM1, MMP14, ZBTB4, CLU, MINK1, CLIP2, SPARC, GBA1, MTSS2, FAM20C, CD151, PHLDB1, TMT1A, PCDHGC3, CNP, MVP

Gene list: Amyloidosis Finnish type
